APOBEC3B (apolipoprotein B mRNA editing enzyme catalytic subunit 3B) (part 1 of 2)
Homo sapiens, TFLink, small- and large-scale evidence

Targets (4355):
CLCN3, ESRRG, ALDH18A1, FMO1, TEP1, CLUL1, PSMA1, PAM, ALAD, GOLGA1, NR1D1, CALD1, PPP2R1B, GSN, NR4A1, DKKL1, SLC66A1LP, GAPVD1, SLC9A2, AGPS, CCDC47, RPL14, RILP, TSEN34, CLIC3,
KCNK12, APBB3, TCTA, ARMC6, GLMP, NOS3, ABCC10, RETREG1, FRMD5, FLVCR2, CHDH, CGGBP1, TRDMT1, HRH3, SLC30A6, SRXN1, GORASP1, BCAR3, NOD1, MACIR, SHTN1, LINGO1, AREG, SETBP1, PNKD,
PDE1B, LRRC71, EFHD1, ZFAT, P2RY2, FAM227B, AK7, CHPF, NDRG2, RABEP1, KIAA1671, ZNF334, PHPT1, DTNA, WNT1, GTF3C6, ACTR3, CHMP1A, EIF2AK2, SH3GLB2, DNAAF5, SFXN4, PACSIN1, ACOX1, SEMA6B,
BCAP31, RRP15, LTBP4, TP53I3, MTHFR, THSD1, MEF2A, FOXC1, WRN, TRIM25, SANBR, CBY1, CD59, PHLDA2, UFM1, NECTIN4, MANSC1, ROBO3, ID2, AACS, NKD2, TRAF7, WDHD1, GMPPA, FBXO7,
DIDO1, CTSB, IL5, ACBD7, DMXL1, SH3TC1, CD151, SLC18B1, VRTN, SMAP1, HEG1, OGFOD3, PXYLP1, KDM7A, PKIB, UPP2, SLC30A8, PARN, GRK6, TMEM52, TAF1C, H2BC4, WWP2, SPEF2, DEGS1,
PARVA, NCOA6, STK38L, DENND4B, YWHAZ, SLC7A13, RSAD2, RRAD, ARHGEF1, TRIM41, ZNF668, GALNT4, BRIP1, AGAP3, LDB3, GLO1, HSF1, GLA, SNX7, PPP1R13B, KAT6B, TOP6BL, ATP2A2, PARD3B, HLA-F,
DKFZp313A047, DKC1, SAP30BP, LASP1, MRPL51, YIPF1, NFASC, TUBD1, TRIM65, MLPH, NUP42, BCAS3, TRIQK, SCAF11, SLC39A13, CHRAC1, USP45, NUMB, ARHGAP19, YOD1, ZNF446, ISLR2, IQGAP1, IFT52, MUL1,
NDUFV2, DPYS, TARBP2, PKD2L2, C11orf68, MARCHF7, SGK3, NT5DC4, BCS1L, TMEM116, SLC22A15, ZNF804B, URGCP, HERC5, FAM110A, APEX1, RGS20, SLC29A2, SPG7, CORO7, IDUA, JTB, CCM2L, HECW2, EXD3,
POP5, PSMC5, TOMM22, FBXO45, MPO, TAF2, ARRDC2, RCE1, ALG1, VPS72, PLK1, RBMS1, SYT12, OAZ1, PCDH12, KIAA0513, MT1M, TENT5A, TYW2, WDR91, AMPD1, RGCC, SUV39H2, RBM23, NUTF2,
TPRA1, ZNF791, TROAP, PRDX4, PES1, DECR2, MLNR, CTNNA1, FAM3B, PRXL2A, RALB, PDE2A, RFX5, ATXN7, COL4A2, TENT2, PARP2, TMEM132B, C2orf42, ISG20, SULT2B1, NOL8, L2HGDH, NUMA1, DDX19B,
AKNAD1, DST, SCARB1, PSMC6, WRAP73, ADAMTSL4, RAD9B, KREMEN2, ZNF627, SLC27A4, TIGD3, KAT2B, SNRNP25, RLIG1, ZNF280D, RAB24, DHRSX, PPP1R3C, EXOC6B, PKMYT1, PYGB, EI24, PRSS37, TXNDC15, ZNF382,
NCF2, TAS2R1, ACAD10, GSTO2, ABHD5, ABCD1, ERC1, TFAP4, ZNF511-PRAP1, CLN6, RABGAP1L, C18orf21, WWOX, ITGA7, TAFAZZIN, DNAJC5B, MRPL43, ZNF280B, EXOSC4, STX11, HOMER3, DIRAS2, PLEKHG5, RAPGEF2, PNPLA7,
GPR37L1, QDPR, MAPK9, RASGRP2, ERCC1, DNMT1, ARHGAP24, HIPK2, MAST2, CDK5, SMIM12, TMEM168, RASGRF1, SMAD6, UBE2V1, RPS17, EPHA3, DYSF, VCPKMT, HGH1, KNOP1, OCEL1, PALM2AKAP2, QTGAL, CALML6,
ING5, FOXP1, SLC35C1, TXNRD1, APOO, KRTAP10-5, PSMD6, LYSMD1, NELFE, ZP1, ANKRD54, SNX19, HINT2, DMRT2, CLTA, FADS1, CENPP, MTDH, NT5M, UAP1L1, ATP2B1, PLOD3, FNDC11, FAH, FUZ,
NINL, CARS2, UTP20, ZNF316, SARS2, ZNHIT1, NEURL2, MOB1B, PLA2G7, RND3, TMEM210, AJUBA, TSPAN2, ACP2, ZBTB25, SPPL3, FITM2, DYNC1H1, PRPH, CRISPLD2, SUMO3, MICOS10, SULF2, COMMD2, EIF4E2,
NANS, EPHB4, EDC4, SSNA1, TATDN3, SLC1A2, CFAP61, REN, HAGHL, SPIRE1, SPTLC1, ZNF229, PCNX4, FBXW2, GALNT3, TMCC2, DMAC2L, KCTD1, CLTCL1, RECQL5, GNAI1, PDGFB, ELMO3, MZF1, CTNNAL1,
EEF2KMT, CDK10, PCNX1, NHP2, DBP, KIF20B, FHDC1, PSCA, ANKRD40, ZFYVE26, RHOH, SPATA17, LBHD1, ZNF540, NDUFAF7, COX14, SLC19A2, ARL13B, C8orf33, EIF3H, DHRS11, UFSP1, GPM6A, CCDC138, LRRN1,
MB21D2, GEMIN2, ALDH1B1, IGLV2-33, DEDD2, C11orf71, SHB, BRAP, GNAS, ABCA3, PLEKHO1, CYBA, RHCG, LIPM, LRRFIP1, ZFP90, FAM222A, KAT14, HEXD, IMP4, NUP85, ESYT1, CHMP4A, SOCS1, TMEM97,
PLAAT3, TSFM, MIR9-1HG, NHLRC1, COA7, STAM2, ELAPOR1, CDK2, LYPD6B, TTC9, SAXO4, STARD13, ZNF782, CSNK1D, NDUFAF4, NDUFB10, VMA12, CDCA4, TAF5, TFF1, SPHK1, STRN3, SRPRB, PRKDC, OXA1L,
RAB5A, ZNF277, NDUFA3, TMEM214, DLX4, MOCS2, CAPN2, MDM4, MYBPC2, DUSP9, CTDSP2, LMNA, ARHGEF37, C3orf52, MPZL3, MCF2L, CCDC74B, ABCE1, DDX51, ARHGEF18, TRPT1, CNPPD1, IST1, ANKRD13D, BORCS5,
IBA57, NAA40, VPS37C, TLL1, TRMT9B, MB, CEP112, MRPS9, RASIP1, PRKCH, UQCC6, PAPLN, MRPL13, CALB1, NAXE, ZNF3, SPATA13, RTKN, SNX3, RGS3, KCNK2, OXSM, S100A2, STARD4, SBF1,
TMEM250, ZBTB5, TTLL6, ST3GAL1, RECQL4, NIPAL1, DNAJC27, CYTH4, NAV1, ILDR1, MARS2, TMEM267, MMP16, NRP1, MTG1, USP8, ASIC1, RNF216, PCSK1, ZBTB37, LIAT1, H2AC11, MIS18BP1, EPHA1, LCP1,
SPOUT1, CDC14B, TUBA1A, PRKD3, TUBGCP3, VPS45, ATXN2, RCHY1, CDH23, CNGA1, XYLT2, PPARG, CSRP2, ETV5, TUBA4A, CCDC40, ZNF526, GLS2, C19orf67, RTEL1, DCAF17, HMG20A, CRTC3, RFLNA, CDYL2,
EML5, MAP3K2, CDCA7L, DXO, TMEM39A, HNRNPM, FAM177A1, PRR14, OXTR, MIMS1, CCDC157, TMEM79, RBM42, NMT1, PRSS22, ZNF319, ZNF491, ZFX, VAMP3, ANKH, PEMT, TMEM184B, TXNDC12, PRR14L, FRS3,
GPAM, USP35, RUSC1, DDX5, PAX9, FBXO9, THAP6, TIAM1, C1orf35, POLD1, RNF208, REXO2, TERT, PRR29, P3H4, CAPN8, MROH5, CHRNA5, SYK, PDGFA, ZNF768, PXDN, ZNF333, LYNX1, TEN1,
RBBP9, CAB39, FKBP7, DOCK9, SSPN, FAXDC2, RPL32, KISS1, KCNC4, TP53BP1, DIP2A, EXOC7, MGAT5, HELZ, ZNF440, PCGF3, ENO3, CTRB1, ASB2, DENND2D, VPS8, BANP, FHL2, NFE2L2, TSR3,
AHNAK, ORC5, XRCC5, TEX2, CACNA1H, ATP13A3, TNS2, TRIP6, ENTR1, LPAR2, GPSM3, TMEM272, HNRNPH2, IQANK1, TLK1, ANAPC10, S100A4, AKAP5, PPP2R3B, STC2, OTOP1, STON2, YTHDC2, FAM13A, PEDS1,
CEBPZ, RAB26, ALKBH2, GLB1L, ATP6V0D2, RALY, SEMA4A, CLIP4, COQ2, LRRC45, GFAP, ARL14EP, TTC16, EPAS1, ACOT13, DPM1, UBAP1L, DCAF11, SLC25A24, KDM5B, CDS1, SAAL1, NCAPG, ZNG1A, BRME1,
PXMP2, NIPSNAP3B, GAR1, CD99L2, DENND3, CASTOR3P, NR3C1, NFKBIA, ASTL, FAM25G, ZNF621, PHF20L1, ENO1, GPRIN2, PSMG3, RGS11, NGLY1, CFAP90, SLC25A3, EXT2, MFGE8, TNS1, PPP1R3E, IL17RB, MLLT3,
FAT1, RAPGEFL1, ERV3-1, CRNKL1, NUDT3, CDK7, ZNF587, VPS50, TJP1, GRIP1, FLT4, KRT79, DEAF1, GATA2, PPP4R1, PC, CANX, VPS25, PITPNM2, CDC34, MSRB1, TESMIN, MNS1, SCPEP1, CNOT4,
TFPI2, C3orf38, EXT1, RAB22A, URGCP-MRPS24, ZNF395, ACAD8, SLIT1, HLCS, MOSPD3, SEM1, CARINH, PHLPP2, RBM15, ZNF174, SLC71A3P, FZD5, MAF, KDELR1, MVD, ARID5B, ITGB1BP1, NXF1, KCNK1, SETDB2,
HPS3, KMT2D, ZNF579, PIGC, MIER1, HEXA, BCL9L, MBTPS2, HS2ST1, TAC1, PRKAR1A, IGF1R, THSD7A, NBPF26, TPRKB, EIF4EBP2, FBXO4, HMGCR, ERLIN2, RRP1, TMCO1, KHDC1, GRAMD1C, BCL2L2, MAG,
CGRRF1, CRACR2A, EFHB, TP53I13, TMEM150A, RNFT1, PEX11B, BFAR, PVALEF, C5AR2, CFAP418, CYP4F22, C4orf36, SDR16C5, ABAT, RPL13, PSMA7, AFTPH, ERI1, KRTCAP3, ZNF800, VPS51, TSNAXIP1, SPATA24, VAMP7,
BMP1, BRAT1, ODAD3, OSGIN2, IDH1, RHOC, TICAM2, GAS2, SIRT1, ARMH4, VPS36, NKAIN4, TEX48, ELP1, CEP63, RPL7, USP53, TRIP4, ETS2, PPDPF, IGHD3-3, LDLRAD4, DYRK2, PPP2R5C, TMEM144,
TMED3, CTSF, ADCY1, AP5B1, PYGO1, CSK, ADAMTS7, RBPMS, CAMK1, NRCAM, BZW1, INPP5A, EXTL3, BACE2, CCND1, TBC1D22A, HR, ESPL1, CDKN2AIP, ERG, ZC2HC1C, TRIM56, PLAC1, ENTPD4, KCP,
GLB1, DCAF7, CYRIB, MED22, SNX17, ACTN1, PEX16, CADPS, TBC1D31, SLC25A37, CYP4B1, TMPPE, DUS2, PRRC1, MPG, ZKSCAN5, SSH1, TBC1D15, ADCK5, DIP2C, CNOT6, GSE1, ERCC4, HERC1, ASTN2,
AZIN1, DSN1, ZNF251, RAD23A, SMARCD3, ZFPM1, CIT, CHCT1, SMG8, CDH24, SNAP23, TNRC18, MFAP3L, CLEC16A, CENPX, MED13, TTLL9, SLC25A19, WDR1, FOXO6, CLIP2, IFFO2, TRAF1, ZNF771, PLEKHG6,
CRIM1, PPP1R12A, MICAL1, TNPO2, DHX37, SRSF10, CSAD, LMBR1, TMEM11, CAND1, PUM2, MTUS2, FSIP2, MUC5B, SVIP, COMMD9, FMC1, CHCHD4, DCAF8, DNAJB12, MED9, PFKP, SETMAR, UMODL1, TSGA10,
F2RL1, ANP32E, ZNF24, UBN1, ESYT2, EEF1AKMT3, CCDC127, IGF2BP1, TPSG1, SMIM20, CRYBG2, ST6GALNAC2, CYTH3, MIA2, PFN1, PITHD1, YIPF2, FAM91A1, ABHD17C, NTRK2, UCP1, GCLM, MRPL24, GRPEL2, DDHD1,
N4BP2, GARS1, CCNJL, EFHD2, MGP, DDX47, ZNF773, SIPA1L3, AOPEP, SDHAF1, TPSB2, RAD21, KMT2A, SLC22A11, WWC1, WDR74, RAD50, SLC15A3, PPWD1, ZSWIM3, GAPDH, INTS3, COQ10B, COMTD1, NIP7,
SORCS3, ZCCHC10, ANAPC5, SLC45A4, CD276, WEE1, SLC22A23, HSD17B3, ZC3H12A, ARL8B, ABHD11, NOP14, ANKRD34B, SPTSSA, TMBIM4, EGLN1, PRRT4, ISG20L2, MRPS30, CHEK2, EHBP1L1, TBP, TSPAN18, CREBRF, NUB1,
SSTR2, TRIM2, ZNF48, NMNAT3, UBE2H, PRRC2A, SLC66A1, BRD7, SLC35D4, ZSCAN30, KIF21A, AMT, KDM2A, CTSA, GALNT14, EIF2B2, FAF2, GMEB2, CSRP1, ENTPD5, SULT6B1, ST3GAL2, MLST8, L1CAM, CCDC62,
RBP7, KIAA1217, RNASEH2A, MCF2L2, TAF8, FANCA, GRK2, SAMD11, CCDC125, MYL12B, FIZ1, FUT8, TIMP2, RASA3, PTAR1, ADGRD1, RBP1, PFN2, VWA3B, NADK, MVB12B, APC2, NEMP1, ACIN1, DDX42,
PACS1, SYN1, SCAMP2, TTC4, DUSP11, ZNF672, TM9SF2, PDIA6, KMT5A, PMEL, RMDN2, ZNF746, CCND3, TBPL2, INTU, SLC26A1, SPRYD3, GABBR2, DNASE1, UBL5, SLC16A3, TRIM11, MDH2, CFAP46, NBPF3,
TP53I11, PFKFB2, C2orf15, RGS22, AHRR, LAMA3, ERO1A, LRRC4, ANG, GCLC, WIPI1, TFEB, PRRT2, CPA1, FHIT, HTR3A, ARHGEF16, HIRA, VPS35L, HMCN1, SCUBE2, KLF11, KATNIP, HBEGF, ANKRD16,
PKP3, MIF, MAP1LC3B, SMAD3, SDSL, VEZT, IMPACT, GPI, MPPE1, TSC2, FAM25A, CHST9, PRICKLE4, KIAA1958, AGPAT3, SEMA4B, AMOTL2, ZNF707, METTL1, NDRG1, OTOF, GALNT15, GTF2H3, KIAA1549, NOC4L,
POLD4, SH3BP2, OTUD7B, ZNF839, ACTN3, AGAP2, TAMM41, CAPG, GTF3C5, BFSP2, ATPSCKMT, PTCD1, PCTP, GSAP, RPS6KB2, TMEM266, ONECUT1, MFSD1, IGSF9, MYH10, VSIG2, INPP5E, RHBDD2, PNP, FAM161B,
SACK1E, DHRS4, METTL8, SH3BP5, RNF4, ACADL, C9orf152, SH2D7, CNGB1, RAB25, MED6, TMOD3, SPNS2, CDC42, PWWP2B, KCNK15, TRAPPC6A, RBBP5, DDB1, MRPL41, PSRC1, INPP4B, SLBP, NDUFV3, SCIN,
RIPK4, TRAF4, ARHGEF11, TCEA1, MLXIP, CLGN, SENP8, VPS28, ZNF2, BBLN, TMEM179B, SVOP, PSMD12, FCF1, MCM4, WDR53, SPMIP8, INAVA, UNC80, ADAP1, ZNF234, SPTSSB, SYBU, RPH3AL, MRTFB,
ZNF710, STS, FCMR, RBM7, MAP3K3, WDR38, NHERF2, PIP5K1A, SLC17A3, ZNF148, ZDHHC11, PAH, PLEKHM3, ADI1, PEDS1-UBE2V1, CPNE8, RBPJL, CNTLN, GJA8, SYNE4, ECPAS, PLCD1, OSCAR, TAF13, GDF6,
MOCS3, NUBPL, TIPARP, MRPL38, TBCA, MSRB3, CFAP52, RETREG2, LRP5, CHAF1B, CARMIL3, GPRASP2, FGF9, AP2M1, ZNF493, PXDC1, CTSH, TFG, SNX29, RSAD1, FLOT1, ABL1, RNF10, ZNF652, SMIM8,
TRIM47, C1orf56, G2E3, UNC5B, PTMA, HGS, CEBPG, GPR180, DPM2, TPRN, CARMIL1, MAB21L3, RNF212, PPP1CA, SFT2D3, KALRN, PGAP2, MARCHF10, NFRKB, AGBL5, APBA3, CENPV, TMEM198, PARD3, EXOC6,
BOD1, GGCT, GMCL1, MED10, ACTR8, COQ8A, HDDC2, NUDT4B, GMFB, CMC1, TBX1, POLR1G, TMPRSS12, ALDH1A3, RYK, RNASE11, THADA, SURF2, USP9X, RIOK3, NAP1L4, RGL1, SLC30A3, LARP6, C2orf68,
LRP6, SMURF2, TFF3, WDR11, DRC4, MEX3A, RAG1, PSMG1, TRAPPC2B, PPIH, STX1A, ATE1, REXO5, BICD2, HDDC3, FN3K, HS1BP3, SLC25A42, HMGCL, RRP7A, NUFIP1, POLR2G, OSBPL8, COQ5, KMT2E,
CEPT1, FTCDNL1, FZD8, ABITRAM, TANC2, COPS7B, HAUS4, MRM2, RP9, CLASP2, XRCC3, SAT2, BCL7A, ZFHX2, RBM20, ACSL3, ZNF114, RALA, SCAND1, ANGPTL6, GPNMB, KLHL35, SPECC1L, CTR9, RPS20,
KRT8, CCT8, SREK1, SNX33, VPS33A, AP5Z1, TM9SF1, SLC7A5, NECAB3, MICAL2, ARNT2, COMMD5, H2AC12, RBM6, MAPKAP1, CD22, PIK3R5, CRACR2B, EHF, FIGN, ADCY5, PFKFB3, ZNF570, CIRBP, CIPC,
C1GALT1C1, KPNA4, ZHX1, ARHGAP1, PTPN18, LCN8, TRAF6, POLG2, RAC1, TTC29, ZNF276, ARFGAP1, MGRN1, TSC22D1, SFI1, ENOSF1, CAPRIN2, SF3A1, RAD52, TMEM127, MEAK7, GORASP2, COPS6, PRUNE2, KIF12,
EPS8L1, RC3H1, JAG1, PTPRB, IFT122, GRHL2, TPM3, FANCC, SEC14L2, MICOS10-NBL1, DYNC1I2, CEP170B, CKS1B, RPS27L, HSP90AA1, MSI1, VMP1, RBBP6, LRRC7, FPR1, PRKCSH, USP15, CCDC169, RAB17, ARMC3,
PSMB6, SEMA3B, CCNP, TUBA1C, TBX3, ORMDL2, CAB39L, ESRRB, MEMO1, CLBA1, PARK7, PARD6A, DENND2B, TPRG1, NECTIN3, FAM107B, MYBL1, CDCP1, USP32, TUFM, PLSCR2, SPART, SLC2A1, FAM53B, HPGD,
SIPA1L1, ASPNAT, RAB6A, IL17D, HMGN1, YKT6, RGS19, RPUSD2, NR0B2, JAM3, FANCD2, TMEM229B, MSL1, HBP1, HMMR, NR1I2, CIB1, AGPAT1, KDM8, SDF2, CRLS1, IL18R1, GAB2, PAXIP1, ZNF23,
ERLIN1, PMM2, EBF4, SLC9B2, YY1AP1, SLC1A5, B4GALNT1, ZFC3H1, CEP135, OSGEP, GLYR1, SLC43A2, URB1, FAM228B, CALU, PPP2R5B, UGT2B15, SLC39A14, MEGF6, RORC, THBS3, GPATCH2, MRPL54, NUDT4, TFAM,
SLC4A2, FAM219B, CDC25C, ANKFY1, PLXDC1, CGAS, NEK3, RCOR3, ZFP64, RNF170, ANAPC2, PABPC1L, ZNF12, RASSF3, ZC3H7A, PPP1R13L, ATG3, TNRC6A, PPM1H, TMED10, PIGW, SRSF7, C8orf76, SMC3, CFTR,
SUPT6H, TANK, GALNT6, TMEM154, WWP1, EML2, SFSWAP, VPS9D1, CPLX2, MOAP1, FAM120C, C2orf81, EPO, BCL2L12, NFKB2, NTNG2, GATD1, CKAP5, EGR1, PLEC, IL20, NECAB2, ANKRD27, HSD17B4, CDK9,
SLA, FZD7, RCAN1, PRSS27, RUBCNL, COQ4, WDR72, NFKBIZ, CADM2, TBC1D7, TIGD1, TGFB2, DMXL2, IMMT, IGHV1-24, SERPINC1, ERRFI1, FBXO38, MFAP3, SNX5, FAM178B, TLCD3A, PFDN2, CPQ, PPP2CA,
ANKRD33, UBQLN1, ANO10, CLCC1, AP4B1, LRWD1, NDE1, TRIM6, IGFLR1, SMIM35, UBAC1, CAMK4, FXYD3, TAF3, CTDSPL, RRP12, PML, VPS29, CGB7, TMEM120B, MAP2K6, NUDCD1, LUZP2, ANKDD1A, JARID2,
ITGB8, NADK2, ASPSCR1, DERA, REV1, RPL30, CLN5, GABPB1, PPP2R3A, PLXNB1, HLA-DMA, TECR, EPB41L5, REXO4, PODNL1, PRDM2, DNAJC14, CLDN18, UNC45A, CMSS1, PTPN2, CCNA1, MORC1, NMT2, TLCD4,
SUN1, PROB1, ACE, FAM174B, PPCDC, MISFA, CCDC144A, MON1B, ATP6V0E2, F13A1, ZIC1, CNNM4, BCL9, SELENOW, TCEAL3, EPCAM, NFYC, CBLL1, PSMD10, SCAF4, LSS, TOP1MT, RET, TMEM67, ECH1,
GH2, ZNF165, ASPHD1, PPME1, DAPK1, SCNN1A, ZBTB7B, EDN3, PPM1M, LRRC58, MYL12A, ZNF430, FILIP1L, CYB5D2, SHISA5, ZNF84, ACD, ANAPC4, DGCR8, PXN, SNAPC4, CAPN1, GRB2, ATP6V1H, PGBD2,
RRP1B, ESRP2, ZNF740, RARA, WASHC5, SURF4, PISD, WDSUB1, METTL9, DCLRE1B, SCARB2, ARID3C, ZNF563, TMEM167B, TDRD10, MRPL15, ZMYM2, COX17, EEF2, ABCD3, SLC25A25, GLRX5, SHCBP1L, MPHOSPH10, STOX2,
TENM4, SLC25A32, ABCC3, KCTD21, VAC14, ACYP2, PLD6, DIS3L2, LIMD1, ZNF581, NUP107, NGEF, GTPBP3, DNAJC17, TCIRG1, PROSER1, BUD13, FGF18, C9orf43, ZNF724, CCDC88B, SETD7, DAAM1, SNRPD3, CMBL,
CDK5RAP1, CYP46A1, GATM, HS3ST5, DSP, FNDC3B, PRXL2C, PACSIN3, FRMD6, SWI5, EFEMP1, TEAD1, NAT10, EFCAB12, PRUNE1, ZDHHC14, DYNLT2B, TANC1, HSD17B6, ANO1, LY6E, NBPF19, ATP6V1G2, SOWAHB, ULK3,
SULT1A2, UBIAD1, GPRC5C, COX5A, MLEC, WBP4, CFLAR, KEAP1, PEAK1, EEF1D, CENPBD1P, ZNF20, OVOL2, DOCK4, ZNF775, KLHL2, LIMD2, PTK2, GTPBP10, NRBP2, DUSP23, HHAT, SQOR, TEX22, CATSPER1,
ARHGEF2, SPRED3, INTS13, TRHDE, ING3, STXBP2, ZNF408, PRDX6, SCFD2, CUX1, PLOD1, POU6F1, GNAL, PDLIM2, PLD1, ATG16L2, CMPK2, SYT10, SS18L1, VPS4A, GRAMD2A, EPB41L4B, SPIN1, EFEMP2, SH2B1,
MRPL30, MFF, CTSO, TMEM35B, CPSF4, CENPC, HECTD1, BATF3, GAS1, TLK2, UBAP1, KHNYN, CHD9, CDK5RAP3, C1orf21, APRT, TERF2IP, CCNY, GINS2, AAMP, NCOA4, ANKRD42, HUS1, INPPL1, VWA2,
RCC1L, GPR160, H3-3A, TMEM38A, CCDC107, POM121C, POLR1F, KCNH3, POPDC3, NUDT7, SLC2A3, CSTB, ASCL2, SAMD8, STK16, GLUD2, ADPRS, CWC22, KCNIP2, ASNS, NGFR, FGFR1OP2, HSPB8, SGO1, HDAC9,
SATB1, TTYH3, FBXO41, ST3GAL4, RNF166, HSDL2, RNF180, LRSAM1, CMC2, TEF, RAB32, MESP1, LAMA5, IFT88, METTL25, PRPSAP1, UNC119B, GUCA2A, SLC30A5, TDP1, BMPR1A, TRMO, SIKE1, PIKFYVE, UEVLD,
DHCR7, HIKESHI, TGIF2, GRID2IP, LRRC8C, ABCC1, SHE, RNF31, BAZ1A, CDK2AP1, SECISBP2, TOR3A, RNF40, OSR2, MMADHC, ZSCAN2, FADS3, FTSJ3, RALGPS2, SLC25A45, NT5DC3, RAD23B, USP3, RHPN1, GIGYF1,
MAPK1, INPP5D, CLDN6, TASP1, ZBTB1, LCA5L, PSMG2, SH2B2, LFNG, MAN2C1, PRKAR2B, ZFYVE9, DYNLT3, MTRES1, MEGF8, FBXL5, FBXL19, GSTM5, WNK2, SERGEF, ANKRD13A, PPP2CB, TWNK, SEMA4C, POGLUT1,
ZNF527, NUCLEOLIN, E4F1, TOMM7, FKBP2, ARMC7, ANXA3, STRBP, TAF4, TRIM13, BRPF3, EFR3B, SLC27A5, PIWIL4, ADAMTS9, KSR1, FGFR4, TENT4A, PLAA, TFF2, SLC37A3, CALCA, HACD1, MRPS28, CLDN23,
TEC, CEBPB, IRF5, CALR, ASB6, SLC44A2, MAP2, WTIP, ZNF431, PARP6, PNKP, PDK4, HPS1, HIPK1, PTP4A3, EMC2, BICDL2, ARPP19, LSM14B, STYXL1, BDKRB1, TBX4, ACKR2, CTNND2, ARPC5,
SURF1, PDXDC1, MYEOV, SNX2, UMPS, STX5, THAP11, SCN4A, AK4, GARNL3, NHEJ1, STX1B, TIPE3, ELFN1, C6orf132, NAIF1, CEMIP2, MGA, HOXA1, ASTN1, COG3, SUCLG1, ST8SIA4, SIGIRR, NEK5,
IRF2BP2, SUPT3H, PRMT1, DNAJC25, KANSL3, TMEM184A, NDUFB9, TMEM223, CAST, MRPL4, RPL26L1, CTNS, ZNF548, NPHP1, PLXNA4, PHF19, DIPK2A, GSDMA, ALG5, UHRF1, OTULINL, ZNF106, DPF1, FLII, FAM110C,
FABP5, NUBP2, MYBL2, BCAM, TUBGCP2, USP14, CLPTM1, GCFC2, CIMAP3, SEH1L, DCAF4, ADAMTS3, TSPAN14, LGALSL, DNM1, TOX2, VDR, IFT74, TPD52L2, ALDOC, HMGB2, MSI2, DYNC2I1, PCDH9, SEC16A,
KIF16B, XRCC2, ASPG, GPALPP1, MBOAT7, ELF4, PHAX, SDHAF2, ZNF337, COL19A1, QSOX1, CIB2, NHLRC3, YY1, CCDC91, LRRC8E, NIPSNAP1, SEZ6L2, HIP1, AFAP1, BIRC3, ADNP, PLEKHG4, FAM120AOS, PPP1R16A,
RXRB, DHRS7B, PEX14, CEACAM7, ZNF75A, CARD19, RNF19A, SLC25A16, CHRNA6, STKLD1, UBL7, UBB, PPP1R11, FKBP9, MAK16, CAAP1, ACTR3C, SEC14L5, EPS8, ZHX2, LLGL2, B4GALT4, C21orf58, BDH1, CTDP1,
PLB1, TDP2, GPR146, CIDEB, FBXW4, MAP3K1, USP43, LRIG1, PRKACA, AMACR, MAPK15, DDB2, RESF1, COTL1, SIMC1, FAM24B, CDC42SE1, RPS2, NDUFB7, PFDN1, FXYD5, ADAMTSL5, KCND3, TCAF1, LIG4,
ARMC2, ZFAND6, NFIL3, PREX1, ICAM3, HACD2, UBE2Q2, MGMT, CYP4V2, ZNF292, UPF1, DDX6, AEBP2, CDK17, KRT7, PATJ, THAP2, PSME2, LYRM2, SARNP, PTPRU, KMT2C, SEPTIN1, DLST, P2RY6,
H3C1, RPL35, NPTX1, MBD6, C4orf33, TEAD4, NSMCE1, BAG6, PIEZO1, ARHGAP44, RIMOC1, STX8, NAGPA, WDR81, FAM219A, ZFHX3, CDKL3, SLC12A5, TMEM94, RNF224, NPIPB2, NAB2, AFF1, NXPH4, KCNB1
